Organism: Homo sapiens
Source: Harmonizome dataset HMDB Metabolites of Enzymes
Set type: metabolite
Association: protein-metabolite associations by manual literature curation
Measurement: association by literature curation

Genes (34):
- APOA1 (apolipoprotein A1)
- APOA4 (apolipoprotein A4)
- APOA5 (apolipoprotein A5)
- APOB (apolipoprotein B)
- APOC3 (apolipoprotein C3)
- APOE (apolipoprotein E)
- CD36 (CD36 molecule (CD36 blood group))
- CEL (carboxyl ester lipase)
- CES1 (carboxylesterase 1)
- CETP (cholesteryl ester transfer protein)
- CPT1A (carnitine palmitoyltransferase 1A)
- CPT1B (carnitine palmitoyltransferase 1B)
- CPT2 (carnitine palmitoyltransferase 2)
- DGAT1 (diacylglycerol O-acyltransferase 1)
- DGAT2 (diacylglycerol O-acyltransferase 2)
- LIPA (lipase A, lysosomal acid type)
- LIPC (lipase C, hepatic type)
- LIPE (lipase E, hormone sensitive type)
- LIPF (lipase F, gastric type)
- LIPG (lipase G, endothelial type)
- LPL (lipoprotein lipase)
- MGLL (monoglyceride lipase)
- MOGAT1 (monoacylglycerol O-acyltransferase 1)
- MOGAT2 (monoacylglycerol O-acyltransferase 2)
- MOGAT3 (monoacylglycerol O-acyltransferase 3)
- MTTP (microsomal triglyceride transfer protein)
- P4HB (prolyl 4-hydroxylase subunit beta)
- PLB1 (phospholipase B1)
- PNLIP (pancreatic lipase)
- PNLIPRP1 (pancreatic lipase related protein 1)
- PNLIPRP2 (pancreatic lipase related protein 2 (gene/pseudogene))
- PNPLA3 (patatin like domain 3, 1-acylglycerol-3-phosphate O-acyltransferase)
- PNPLA4 (patatin like domain 4, phospholipase and triacylglycerol lipase)
- SLC27A1 (solute carrier family 27 member 1)

Gene set: TG(22:1(13Z)/o-18:0/20:2n6)
Link: http://www.hmdb.ca/metabolites/HMDB51905
